# lipid exchange activity

Organism: Macaca mulatta
Source: Gene Ontology annotations
Aspect: molecular function
Evidence codes: IEA electronic annotation

Enables the transfer of a specific lipid molecule from one membrane to another, coupled with the simultaneous counter-transfer of a different lipid molecule in the opposite direction.

Genes annotated directly (1):
- OSBPL3 (oxysterol binding protein like 3): enables, IEA

Further genes annotated to more specific terms (5):
OSBPL10, OSBPL8, OSBPL11, OSBPL9, OSBPL5

Identifier: GO:7770011
Parent terms: is a lipid transfer activity
Child terms with annotated genes: phosphatidylserine-phosphatidylinositol-4-phosphate exchange activity (5)
